JHOC5
Homo sapiens, Harmonizome dataset CCLE Cell Line Gene Expression Profiles

A immortal human ovary-derived fibroblast cell line cell that has the characteristics: Clear cell adenocarcinoma. Said CA125, CA72-4 producing. (Cell Line Ontology, CLO_0051439)

Set type: cell line
Association: gene-cell line associations by differential expression of gene across cell lines
Measurement: gene expression by microarray

High expression (217):
LRRC37A5P, BEST2, PPP1R3B, LINC01555, IRAK2, SCEL, DARS1, RP1, CCNB3, RUNDC1, ANKRD40, FGD6, CFAP418, CCDC93, UBC, ZNF382, LINC02877, EGOT, LOC100506271, ICAM1, RFK, OTUB2, SEPTIN10, ADAMTS3, ATP6V1B2,
ZDHHC7, PISD, MAMDC2, SPATA4, NIT1, TBCE, SH2D5, VPS25, NEURL3, PFDN2, GJC1, PRRG1, PAX8, CLEC4E, TTC29, CELSR1, TNF, DDX52, MKRN2, PADI2, UXS1, DDX18, CLDN16, FAM110B, SERPINB7,
EFHB, NOSIP, NR2E1, DCDC2, ZC2HC1C, C22orf23, MPZL1, SLC60A1, HMGCR, SLC17A1, EIF3D, SRSF12, FBXO16, ODAD2, TNFRSF10B, NUAK2, THUMPD3, CTTNBP2NL, PXDNL, FBXL4, TP53BP2, SLC35F5, MICB, ENTPD7, PCSK5,
CASK, NPC1, PLA2G7, PSORS1C3, LRP12, HDX, PDE10A, MAGEA10, GNA13, TMEM51, RAD18, ZSCAN26, THSD7B, RAF1, SLC71A1, CSNK2A1, JAK1, BCO1, ACTR3, RTCB, ZNF114, HMOX1, PDE11A, TPK1, CSMD1,
DCLRE1B, RBPMS, LOC152225, TULP3, PSME3, TBC1D22A, LEPROT, FAM182B, ACOT9, ATP6AP2, SOD2, PPIL4, IL31RA, FTCD, FLJ45513, ZDHHC18, PILRA, TFG, TCIM, MTFR1, ELMOD1, CELA3A, BECN1, MALT1, RBMS2,
BCL10, LITAF, ARMH4, ADPRS, MED14, HNF1B, KCNIP1, DNAH14, ZNHIT6, XRN2, DHDDS, CA8, OSCAR, MYPN, GADD45A, CWC25, TLL2, WWC1, LRRC46, FGB, PHACTR4, ENTREP1, SF3A1, DNMT3B, GPN2,
SLC6A6, ATXN1L, ZNF343, RAD21L1, ELOVL7, RIPOR1, LOC400655, TUBA1C, IL23A, F11R, RNF2, IL6, AKNAD1, KLF6, MRPS9, ZFAND5, LRRN4, ARL13B, JPT2, NFKBIE, NCEH1, SHISA9, CSF2, KIF2C, OSBP2,
RAB9A, SERPINA6, EIF2B2, IL32, TES, PRKAA2, CXCL5, KLHL36, CCL20, NSFL1C, C3orf52, ACAT2, PVR, MORF4L2, COA3, WNT2B, OGFRL1, CYRIA, SHISA2, RAB29, CCDC198, CARD10, SYT14, LAPTM4B, TBX19,
ALG10B, RSPRY1, NSDHL, RHPN2, LOC100652770, WHAMM, TRIM55, HOOK1, CEP57L1, CXCL2, C8orf34, ST7L, SARNP, BHLHE40, AKAP12, SNX10, PTPN21

Low expression (333):
XAGE3, MAU2, PROCA1, SNHG29, FAM53B, IGHV3-23, SMIM7, PCSK1, INSIG1, ITGA9, RBM23, TCAP, SPEG, AMN1, LOC100507630, P2RX3, ADAMTSL5, CARTPT, RBM8A, CDHR2, SMARCA4, GP9, MIGA2, GATAD2A, ZNF780B,
PCYOX1L, LRRC56, RASL10A, USP49, EIF4EBP2, GPR162, ZNF469, KY, ABHD1, ZSCAN12, ARHGAP23, MNMIP1, ANKRD35, NMB, GATA1, MBD3, LINC00051, NR1I2, LOC151484, LINC01565, ANKRD60, ZMYND8, SMCR5, CFAP410, ITIH1,
SNAI3, ZNF35, LRRC3, ADAM33, ENTREP3, TMEM198B, LOC284661, EBP, FBXW4P1, LINC00482, PRRX2, LINC02909, CABP5, CCS, GNE, NDUFC2, DYNLT2B, ANGPT4, H2AC16, IDNK, IAH1, TAFA1, IL36R, ZFYVE27, PNCK,
FAM225A, FSCB, ZNF862, ADAMTSL2, TSC22D1-AS1, SCPEP1, CD22, KCNJ3, NT5C1B, ALKBH3, CLDN5, GUCY2C, SERPINB13, LURAP1, SLC25A47, TRAV25, RBFOX1, PIWIL2, KLLN, HLCS, RNF186, NUDT10, CCDC40, PYHIN1, PXMP4,
ANGPTL2, ZIM2, IVD, GCSAM, TRAV26-2, MUSK, BAG1, LOC151174, AGXT, KATNAL2, TMEM42, CALML5, TMSB4Y, MMP20, YPEL4, DPP6, PLCH2, LYPLAL1, KLHL34, HGFAC, UPK3B, RAMP2, MROH6, MAOB, SLC25A42,
KRT1, PDE7B, METRNL, MIRLET7BHG, CHCHD10, L1TD1, CD40LG, ATG4D, PCDHGC3, CARD9, PAGE4, SSX3, PIWIL1, LOC285593, PBDC1, FUZ, ABLIM2, AMER3, NLRP4, TSHZ2, LOC286114, FAM110D, SUSD2, RBMY2FP, FCN3,
SUMO3, MIR3682, TMEM175, GPR75, GRP, ERN2, PSMA8, IQCF1, CSAD, EPN1, NPW, SPTBN4, P2RX6, EGFLAM, OBSCN, SH2B1, RNF4, FAM81B, CBX2, FPR2, DRD2, FGF17, ARMCX3, AVPR2, MUC3A,
TREX1, TMEM101, SLC4A1, HAPLN1, ADGRL3, UBB, LOC90834, ALDH1L2, CCDC136, ZNF576, ACE, SLC14A1, CDHR1, NFAM1, ZNF197, HNRNPA3, SNORA74A, DUSP26, TSPEAR-AS2, PRSS55, HTR7, LIMS2, PRSS8, RAB3A, LPA,
DOK1, EDA, LHFPL1, KRT19P2, NDP, C20orf181, GZMM, FAM32A, ULBP1, LOC286437, KRTAP13-1, ALPI, RPL27A, SLC43A2, PAGE5, ADGRB1, LCK, SLFNL1, DLGAP3, SGCZ, LINC00685, SORCS1, BFSP2, INSL4, CPS1,
NSMF, LOC148413, CYB561A3, SLC17A9, IL17F, ICE2, LDAH, UCP2, MGC12916, SYN2, SHOC1, AQP1, SAP18, RIOX1, SACK1A, FLJ30679, DDX5, CBR1, GHRL, FUT5, ALAD, INS, LOC100289092, ORMDL1, SLC26A8,
FAM107A, DCHS2, COL9A2, SLURP1, DRD5, LMF1, ANAPC2, ACACB, IKZF3, ASMTL-AS1, CCK, ZNRF1, GREM1, BIRC7, FRMD8, TMC1, SLC10A4, NOVA2, CXCR5, YBEY, TRIM69, CCDC28B, MYO1F, SAA3P, DLGAP2,
LAMB4, POMT2, PRODH2, LINC00317, MYLK3, LILRP2, VWA5B2, NDUFA13, ADARB1, HOXC8, ATP5F1D, RHBDD2, GOLGA7B, LINC00324, RBP4, SLC27A5, LOC100506431, MYD88, LOC284561, RGN, COL2A1, MESP2, RAPSN, BMX, PLA2G4F,
ZG16, PNMA3, RASGRP3, NANOS2, EPO, LOC644135, GPHA2, COL20A1, ZNF785, HAMP, DUOX1, GALNT17, PTK6, ABCC8, FAM219B, PPP3R2, IMPG2, ARHGAP4, HDAC4, SLC13A4, CHRND, LOC100129104, TAAR8, ZNF302, MPRIP,
HERC3, ADI1, TTYH2, IFI27L1, DHDH, SMTNL1, MIAT, ARPC5L
